Suprageniculate nucleus
Mus musculus, Enrichr library Allen Brain Atlas

Set type: genes expressed above or below the brain average in a brain structure
Resource: http://www.brain-map.org/

Up-regulated or higher (478):
Grp, Dcc, Abhd12b, Acbd3, Acsm5, Actl9, Adamts14, Adamts15, Adamts19, Adamts3, Adarb1, Adarb2, Adgra1, Adgrf5, Adra2b, Afap1, Agfg1, Ak4, AKR1C4, Amn, Amotl1, Angptl2, Ankrd33, Ankrd34c, Apol6,
Arcn1, Arhgef26, Arl1, Arl5b, Arl5c, Arl8a, Arsb, Aspg, Atl3, Atm, Atp2c1, Atxn7l1, Avpi1, Barx1, Baz1b, Bcl7a, Bcl7c, Bnipl, Bok, Bpifb3, Brpf1, Btbd9, Btc, C10ORF128, C19ORF38,
C1ORF123, C1ORF68, C1ql2, C21ORF91, C5ORF51, Cacna1c, Cacna1g, Cacnb2, Cacng5, Camk2d, Capg, Carm1, Casz1, Cavin4, Ccbe1, Ccdc110, Ccdc136, Ccdc85a, Cd46, Cd8b1, Cdh19, Cdh9, Cdon, Cel, Chdh,
Chfr, Chml, Chrna4, Chst11, Chsy1, Ciita, Ckap4, Clec11a, Clmn, Clvs2, Cnksr3, Cnot10, Cntfr, Cops7b, Cops8, Cpne7, Cpsf6, Creb5, Creg1, Crlf1, Crtc1, Crybb3, Cst8, Gip, Ctif,
Ctnnd1, Ctsf, Cux2, Cxcl5, CXORF65, Cyb5r4, CYP2C9, Cyp46a1, Cyp7b1, Dcakd, Ddn, Ddx4, Cit, Dhx33, Dkk1, Dmrt1, Dpy19l2, Dsp, Echdc2, Edaradd, Egfl7, Egr4, Ehd1, Eif5a, Eml3,
Emx1, Enam, Epha7, Ern2, Ero1b, F2r, Fabp4, Fam110b, Fam20c, Far2, Fbxl21, Fbxo24, Fcer1a, Fem1c, Fez2, Fgfbp3, Fkbp5, Foxd4, Foxh1, Foxk1, Fryl, Fyco1, Fyn, Fzd1, Gabra4,
Gabra5, Gabrd, Gale, Galnt17, Galr3, Gata3, Gbp6, Gbx2, Rgs16, Gdpd5, Ggn, Ggt7, Ghdc, Gja4, Gjb3, Gjc1, Gpc1, Gpc4, Gpr12, Gpr141, Gpr33, Grb14, Grid2ip, Grm1, Grxcr1,
Gtf2ird1, Haus5, Hdac1, Hephl1, Hes3, Hmx3, Hoxb8, Hs2st1, Hsf2bp, Ifit2, Ift57, Il10, Il13ra2, Il18r1, Il1r1, Il1rap, Il20rb, Inpp4b, Invs, Irag1, Irak1bp1, Irak3, Irf2, Kcna4, Kcnc2,
Kcnj9, Kctd4, Kctd6, KIAA0100, Kif26b, Klhl25, Kmt5a, Kntc1, Krt15, Krt27, Lama1, Lat, Lats2, Lbr, Lef1, LHFP, Lilra5, Lima1, Lipi, Lmo7, Lrrc19, Lrrn2, Lrrtm1, Lrtm2, Lztr1,
Map3k14, Gckr, Mcm6, Med12, Mef2a, Megf9, Mei1, Mical2, Micall2, Mier3, Mindy3, Mmd2, Mmp21, Mri1, Mrps11, Mrps28, Msh5, Mtmr12, Myo1b, Myom1, Nans, Nck1, Ndufs3, Ndufs4, Necab1,
Nek1, Nell1, Neo1, Nfam1, Nfe2l3, Nid1, Nlrp2, Nlrp4e, Nme4, Nr1i3, Nr2e3, Nsmce4a, Nt5dc3, Nt5e, Ntf3, Ntng1, Nts, Nup35, Nup37, Opn1sw, Opn3, Oprd1, OR1I1, Or4k2, Or4q3,
Or51a7, Or52b4, Or52i2, Orai2, Osbpl3, Osbpl5, Otop3, Pabir2, Pabpc1, Pabpc5, Pakap, Palld, Pappa2, Pcp4, Pdp1, Pgm5, Phactr4, Phex, Pias2, Pkdrej, Pkp2, Plcb4, Plch2, Plcz1, Plekha4,
Plekhg1, Plk5, Pnpla1, Pou4f3, Ppard, Ppfia2, Ppp1r27, Ppp2r5d, Ppp4r4, Prdm5, Prdm6, Prkcd, Prkd2, Prkg2, Prox1, Psmd6, Ptchd3, Ptger3, Ptger4, Ptpn3, Ptpn4, Rab37, Ramp3, Rap1gap, Rasa4,
Rasgrp4, Rasl10a, Rasl11a, Rcsd1, Reep2, Reep4, Rell1, Rev1, Rgs7, Rgs8, Rhobtb3, Rims3, Rnf111, Rora, Rpl18a, Rras2, Rreb1, Rrp9, Rsrc1, Rtp2, Rxfp2, SAA2-SAA4, Samd5, Sash1, Scube2,
Sec24d, Sema3f, Sema4a, Sema5a, Sema5b, Sema6a, Senp2, Septin10, Serpinb2, Sfmbt2, Sh3bp5, Sh3d19, Sh3gl1, Shc1, Shisa6, Shisa9, Shisal1, Sin3a, Sipa1l3, Siral2, Ska1, Slamf6, Slc12a8, Slc15a1, Slc16a13,
Slc22a13, SLC22A25, Slc23a2, Slc25a41, Slc25a45, Slc29a1, Nat2, Slc39a6, Slc44a5, Slc4a7, SLCO1B3, Slitrk6, Socs4, Socs6, Spag4, Spock3, Spon1, Sptlc2, Srek1, Srgap1, St6galnac3, St7, Stag3, Stmn4, Stoml3,
Stxbp6, Sult1b1, Sult6b1, Surf6, Syce2, Syde1, Syt9, Sytl3, Tab2, Tafa4, Tanc1, Tbc1d22a, Tbck, Tcf7l1, Tcf7l2, Tdo2, Tdp1, Tdrd5, Tead1, Teddm1a, Thbs3, Thoc1, Tiam1, Tie1, Tle1,
Tmem38a, Tmem41a, Tmem82, Tnfaip8l3, Tnfrsf25, Tnnt1, Tomm6, Tox, Tpd52l1, Tprg1, Tra2b, Trim33, Trim65, Trpa1, Trps1, Tsg101, Tshb, Tspan14, Tspan9, Tspo2, Tspoap1, Ttc19, Ttf2, Ttll10, Txk,
Ube2i, Ugt1a1, Ugt2a1, Unc13c, Unc45b, Unc5c, Usp26, Usp36, Uxt, Vangl1, Vps18, Vps72, Vwa3b, Washc4, Wdr38, Wnk2, Wnt3a, Xylt2, Ybey, Zbtb6, Zcchc7, Zdhhc22, Zfand2b, Zfhx3, Zfp580,
Zfp804a, Zmat4, Zp3

Down-regulated or lower (520):
Aaas, Aarsd1, Abcc12, Abhd11, Acap1, Acp6, Actbl2, Adam11, Adam28, Adamtsl2, Adgrl2, Adora3, Agtrap, Akr1b1, Akr1d1, Aldh16a1, Aldh1b1, Alkbh1, Alkbh3, Alpk2, Ankfn1, Ankrd34b, Ankrd49, Anks3, Anxa9,
Apc2, Apoc2, Arnt2, Artn, Asb14, Atg12, Atg16l1, Atg2a, Atg7, Auh, Avpr1a, B3gat3, B3gnt7, Bank1, Barx2, Bbs5, Bean1, Bex3, Bfsp1, Birc5, Bloc1s1, Blvra, Bmp10, Boc, Bpi,
Bpnt2, Brca2, Brd8, Bsdc1, Btf3l4, Btk, C11ORF73, C15ORF27, C15ORF57, C16ORF54, C17ORF74, C19ORF53, C1ORF115, C20ORF96, C2ORF42, C9ORF116, C9ORF64, Camsap3, Capza3, Casc3, Ccdc122, Ccdc83, Ccdc86, Ccl4, Ccnh,
Ccnl1, Cd300lg, Cdc42bpg, Cdc50b, Cdc73, Cdh18, Cdk15, Cdk18, Cdk2ap1, Cdkn1a, Ceacam19, Cept1, Cetn3, Cfap68, Chac1, Chaf1b, Chsy3, Cimap1c, Cisd2, Clcc1, Clec5a, Cmtm4, Cnga4, Col2a1, Cpne1,
Cpne3, Cpxm1, Crebzf, Creld2, Crocc, Crybg2, Csnk1g2, Cspp1, Ctdp1, Cul4b, CXORF23, Cyp24a1, Cyp2u1, Dand5, Dbt, Dcun1d5, Ddit4l, Ddx18, Ddx47, Dennd3, Depdc7, Deptor, Dgcr2, Dhrs13, Dio1,
Dip2c, Dmtf1, Dmwd, Dnajb12, Dnajb13, Dnajb14, Dnajc25, Dnajc9, Dnlz, Dnmt3a, Dpysl2, Dram1, Drc10, Drc2, Drc3, Dydc2, Ebi3, Ebna1bp2, Edem1, Edn2, Eef1e1, Efhd1, Eid2b, Emilin3, Ephx1,
Ern1, Etaa1, Etfdh, Exosc4, Fam76a, Fam78b, Fastkd2, Fcf1, Fcna, Fggy, Fhad1, Fig4, Flt1, Fmo5, Fosl1, Fpgs, Ftcd, Fut4, Fxyd6, Gabra3, Galnt1, Galnt2, Garin2, Garin5a, Gatad1,
Gc, Gch1, Gdf3, Ghr, Ghrh, Gimap4, Gipc2, Gkap1, Glb1l3, Gng11, Gns, Golga5, Got1l1, Gp6, Gpr55, Gpr75, Gpr85, Gprc5b, Gpx1, Grb2, Grem1, Grip2, Gtf3c2, Gtse1, Gucy1a1,
Gucy1b1, Gucy2d, Gys1, H13, H2ac15, Hacd1, Hck, Hipk3, Hjv, Hmgxb3, Hoxb1, Hoxb6, Hpcal1, Hsd17b10, Htatip2, Idua, Ift27, Ift81, Igf1, Il20, Insyn2a, Ipo5, Irf8, Isg15, Isg20,
Itfg2, Itga10, Itga2, Itga2b, Itpkc, Jpt1, Jund, Katnal2, Kazn, Kcnip1, Kcnt1, Kctd20, Kctd8, Kdm5d, Kdm6b, KIAA1217, Klhl29, Klkb1, Krtcap2, Lars2, Lctl, Lemd3, Leo1, LGALS9B, Lin28b,
Lin7c, Liph, LOC101929469, Lrr1, Lrrc27, Lrrc8d, Lsm10, Lsm3, Maco1, Map3k8, Mbd6, Mcm3ap, Mcrip2, Med18, Mefv, Mettl9, Mfsd12, Mgam, Mia2, Mier2, Minar1, Mindy1, Mkln1, Mkrn3, Mlana,
Mmp27, Mmp7, Mob3a, Mgat2, Morn1, Mospd3, Mrpl12, Mrpl18, Mrpl19, Mrpl37, Mrpl9, Mrps2, Mrps23, Mrps25, Mrps6, Msl1, Msrb3, Msto1, mt-Nd3, Mvk, Myo10, N4bp1, Nagk, Nanos2, Nanos3,
Nanp, Ndufa7, Ndufb4, Nit2, Nkg7, Nme2, Nme5, Nom1, Noxo1, Npr3, Nr2f2, Nrbp1, Nrg4, Nt5dc1, Nubp2, Nudcd2, Nudt16, Odad3, Odf2l, Olfm2, Olig3, Omg, Onecut2, Or1d2, Or4k5,
Pafah1b3, Pak1ip1, Panx1, Parm1, Pcdhga2, Pcnp, Pcyt1b, Pdcd6, Pex11b, Pfkfb3, Pigf, Phb1, Phlpp2, Phox2a, Pigk, Pik3cg, Pilra, Pilrb1, Pkig, Pknox1, Pla2g4a, Pla2g6, Plaat1, Plaat5, Plcb3,
Plekha3, Plekhf2, Plk3, Pmepa1, Pnpla2, Polh, Rbp7, Polr2m, Ppih, Ppl, Ppm1a, Ppp2ca, Ppp2r2b, Pptc7, Prkar2a, Rax, Prkra, Prmt3, Prok2, Psmb4, Ptdss1, Ptgr1, Ptgs2, Ptp4a2, Rab3b, Radil,
Rag2, Ralb, Rc3h1, Rcor2, Rev3l, Rfc3, Rgs10, Rhbdf1, Rhbdl3, Rida, Ripk3, Rnaseh1, Rnf186, Rnf19b, Ros1, Rpl30, Rpl35, Rpp21, Rps17, Rps6ka6, Rragc, RSPH3, Rtl5, Rubcnl, Samd11,
Scamp3, Scpep1, Sell, Selp, Serpina5, Sh2d1b1, Sh3pxd2a, Sirt4, Slbp, Slc25a25, Slc25a31, Slc25a36, Slc26a8, Slc33a1, Slc35b2, Slc38a7, Slc39a9, Slc47a1, Slc61a1, Slc7a5, Slit2, Smarca5, Smpdl3a, Snapc1, Snrpd2,
Snrpd3, Sorcs1, Sp8, Spata18, Spata7, Spcs2, Specc1l, Spef1, Spr, Srd5a3, Srgap3, Srp14, St6galnac1, St6galnac4, St8sia4, Stard3nl, Stx17, SULT1C3, Surf4, Susd3, Syce1, Sync, Syt4, Sytl5, Tada2b,
Tapbp, TAS2R16, TAS2R40, Tbc1d19, Tbc1d23, Tbx3, Tcp11l1, Tfpi, Thtpa, Thumpd2, Tigd2, Tigd3, Tlr8, Tlx2, Tmc3, Tmed3, Tmed4, Tmem106c, Tmem185a, Tmem231, Tmem50a, Tnpo1, Top2b, Trarg1, Trim66,
Trmt11, Tsc22d1, Tshz2, Tsn, Ttk, Ttc27, Txndc11, Tyw3, Ube2d3, Ube2q2, Ubl5, Ubqln2, Uck1, Ugp2, Upb1, Uso1, Utrn, Vat1l, Vdr, Vegfb, Veph1, Wdpcp, Wdr74, Wdtc1, Wee2,
Whrn, Wwox, Xirp2, Xkr5, Xpr1, Yars2, Yes1, Yju2, Zfand2a, Zfp518a, Zfp661, Zfp879, Zmpste24, ZNF208, ZNF383, ZNF395, ZNF799, ZNF91, Zw10
